# up 10min PPase inhibitors vs ctrl Hepa1-6 (Mouse) [18846507]

Organism: Mus musculus
Source: Enrichr library SILAC Phosphoproteomics
Set type: proteins whose phosphorylation changes after a perturbation
Resource: http://amp.pharm.mssm.edu/lib/keacommandline.jsp

Genes (1098):
1110004F10Rik, 1110038F14Rik, 2310057M21Rik, 2410004B18Rik, Septin7, Septin9, Aak1, Aarsd1, Aatf, Abcf1, Abi1, Abi2, Abl2, Ablim1, Abraxas1, Acaca, Acin1, Acly, Add3, Adnp, Aebp2, Afdn, Agap1, Agfg1, Ahctf1,
Ahnak, AI597479, Akap10, Akap13, Akirin2, Akt1, Akt1s1, Alad, Alkbh5, Als2, Ampd2, Ampd3, Anapc1, Ankrd17, Anp32b, Ap3b1, Apbb2, Aplf, Arfgap1, Arfgap2, Arfgef1, Arfgef2, Arfip1, Arglu1, Arhgap1,
Arhgap21, Arhgap32, Arhgap35, Arhgap5, Arhgap6, Arhgdia, Arhgef10l, Arhgef11, Arhgef28, Arhgef40, Arhgef7, Arid4a, Arl6ip4, Armc1, Armc10, Arpc1b, Asap1, Asap2, Aspscr1, Atad2, Atf2, Atf7, Atg16l1, Atg2b, Atrx,
Atxn2, Atxn2l, AW555464, Bad, Bag3, Baiap2, Baiap2l1, Baz2a, BC037034, BC068281, Bcar1, Bckdha, Bcl2l13, Bcl9, Bcl9l, Bclaf1, Bcr, Bet1, Bicc1, Bin1, Birc6, Bltp3b, Bmi1, Bms1, Bnip2,
Bod1l, Braf, Brca1, Brd7, Brd8, Brwd1, Bsg, C80913, Cactin, Calm2, Camk2g, Camsap1, Camsap2, Capza2, Casc3, Casp3, Casp7, Casp8ap2, Cast, Cavin2, Cbl, Cbx3, Cbx4, Cbx5, Cbx8,
Cc2d1b, Ccdc43, Ccdc88a, Ccdc92, Ccnk, Ccnl1, Ccnl2, Ccnt1, Cct8, Cd2ap, Cd2bp2, Cd44, Cdc26, Cdc37, Cdc42ep1, Cdc42ep4, Cdc42ep5, Cdc5l, Cdca2, Cdca3, Cdk1, Cdk12, Cdk16, Cdk17, Cdk18,
Cdkn2aip, Cdv3, Cebpz, Cenpv, Cep170, Cep55, Cep97, Cert1, Cfdp1, Cfl1, Cfl2, Cgn, Cgnl1, Chaf1b, Champ1, Chd1, Chd4, Chd8, Chek1, Cherp, Chtf18, Cibar1, Cic, Ckap2, Ckap4,
Ckap5, Clasp1, Clip1, Clspn, Cluh, Cnot12, Cnot2, Cnpy2, Cobll1, Coil, Cpeb4, Crip2, Crk, Crtc2, Crtc3, Csnk1e, Cstf3, Ctdp1, Ctif, Ctnna1, Ctnnb1, Ctnnd1, Ctr9, Cttn, Cttnbp2nl,
Cux1, Cwc27, Cxadr, Cyld, Cysrt1, Daxx, Dbnl, Dcaf1, Dcp2, Ddx20, Ddx27, Ddx42, Ddx46, Ddx51, Ddx55, Dennd4c, Dennd5b, Deptor, Dhx16, Dido1, Dip2b, Dkc1, Dlgap4, Dlgap5, Dmwd,
Dmxl1, Dnajc2, Dnajc5, Dnm1l, Dnmt1, Dnttip2, Dock1, Dock5, Dock7, Dop1a, Dpf2, Dpysl2, Dsp, Dst, Dstn, Dtd1, Dtx2, Dusp16, Dync1li1, Eaf1, Edc4, Eef2, Egfr, Ehbp1l1, Ei24,
Eif1, Eif2b5, Eif2s2, Eif3b, Eif3c, Eif3d, Eif3j1, Eif4a3, Eif4b, Eif4ebp1, Eif4enif1, Eif4g1, Eif4g3, Eif4h, Eif5b, Eif6, Eloa, Emd, Emg1, Eml3, Eml4, Ensa, Epb41, Epb41l1, Epb41l2,
Epha2, Ephb4, Eps15, Eps15l1, Eps8l2, Erbin, Ercc6l, Esam, Esf1, Esyt2, Erf, Ethe1, Etl4, Etv6, Exoc1, F11r, Fam193a, Fam76b, Fam91a1, Farp1, Fat1, Fbl, Fbxo30, Fhip1b, Fhip2a,
Fhod1, Fkbp15, Fkbp3, Flna, Flnc, Flrt1, Fnbp1l, Fnbp4, Fosl2, Foxk1, Fra10ac1, Frmd4b, Ftsj3, Fxr1, Fxr2, G3bp1, Gab1, Gapvd1, Gatad2b, Gbf1, Gcfc2, Gfpt2, Gigyf1, Gigyf2, Gins2,
Git1, Gm13767, Gm13768, Gm5406, Gmeb2, Gmip, Gnl3, Golga3, Golga5, Golgb1, Gorasp2, Gphn, Gpn1, Gprc5c, Gpsm2, Gramd2b, Grb7, Grk2, Gtf2f1, Gtf3c4, Gtse1, H1f2, H2-D1, H2-L, Haus6,
Hcfc1, Hck, Hdac4, Hdac6, Hdgf, Hdgfl2, Hdlbp, Heatr3, Hells, Hirip3, Hjurp, Hmga1, Hmgn1, Hmgxb4, Hnrnpa1, Hnrnpa2b1, Hnrnpa3, Hnrnpab, Hnrnpc, Hnrnph1, Hnrnpk, Hnrnpll, Hnrnpu, Hnrnpul2, Cpd,
Hp1bp3, Hs1bp3, Hsf1, Hsp90aa1, Hsp90ab1, Hspa4, Hspb8, Htatsf1, Ibtk, Ifi35, Ifitm2, Ifitm3, Ift54, Ikbkb, Incenp, Ing4, Inpp5e, Rif1, Ints12, Ints13, Ints6, Iqsec1, Irf2bp1, Irf2bp2, Irf2bpl,
Irf3, Irs1, Irs2, Itgb4, Itpkb, Itpr3, Itprid2, Ivns1abp, Iws1, Jade3, Jag1, Jpt1, Jpt2, Jun, Kank1, Kank2, Kansl1, Kat7, Kdm1a, Kdm3b, KIAA0528, Kif20a, Kif20b, Kif21a, Kif23,
Kif2c, Kif3a, Kif4, Kif5b, Kifap3, Klc1, Klc2, Klc3, Klf16, Klhl6, Kmt2a, Knop1, Kpna3, Krt18, Krt20, Krt8, Ksr1, Larp1, Larp4, Larp7, Lasp1, Lats1, Lbr, Lemd2, Lemd3,
Leo1, Lig3, Limd1, Limk2, Lipe, Llph, Lmbrd2, Lmna, Lmnb1, Lmo7, Lpp, Lrp1, Lrrc41, Lrrc8a, Lrrfip1, Lrrfip2, Lsm14b, Lsr, Ltbp4, Ltv1, Luc7l, Luc7l2, Luzp1, Lysmd3, Macir,
Map1s, Map2k4, Map3k2, Map3k20, Map3k3, Map4, Map4k4, Map7d1, Mapk1, Mapk10, Mapk14, Mapk3, Mapre2, Marcks, Marf1, Mark2, Mark3, Mars1, Mast2, Mast4, Matr3, Mavs, Pcm1, Mbd3, Mbd5,
Mcm2, Mcm3, Mcm4, Mcm6, Mcrip2, Mcrs1, Mdc1, Mdn1, Med1, Med14, Med15, Med24, Mela, Melk, Mepce, Metap2, Mettl1, Mfap1b, Mff, Mia2, Mia3, Mideas, Mindy1, Mink1, Mki67,
Mlf2, Mllt6, Mob1b, Morc3, Mphosph10, Mre11a, Mrtfa, Mrtfb, Mtdh, Mtf1, Mtfr1l, Mtmr3, Mtss1, Mtus1, Mtus2, Mus81, Mxra8, Mybbp1a, Myg1, Myh10, Myh9, Myo18a, Myo1e, Myo9b, N4bp2l2,
Nab2, Nasp, Nav1, Nbn, Ncapd2, Ncaph, Ncbp1, Ncoa3, Ncoa5, Ncor1, Ncor2, Ndrg3, Necap2, Nedd4, Nedd4l, Nek9, Nelfa, Nelfe, Neo1, Nf1, Nfatc2ip, Nfic, Nfkb1, Nfrkb, Nfx1,
Nherf1, Nhsl1, Nhsl3, Nifk, Nipbl, Nmd3, Nmnat1, Nmt1, Nmt2, Noc2l, Nol10, Myc, Nol4l, Nolc1, Nom1, Nop2, Nop56, Nopchap1, Npat, Npm1, Npm3, Npm3-ps1, Nsd2, Nsfl1c, Nsun2,
Nucb1, Nucks1, Nucleolin, Nudc, Nufip1, Nufip2, Numa1, Nup133, Nup153, Nup188, Nup205, Nup214, Nup35, Nup50, Nup93, Nup98, Nusap1, Lnpk, Nvl, Optn, Osbp, Osbpl11, Otud4, Otud7b, Pa2g4, Pabir1,
Pabpn1, Pak2, Palld, Pan3, Papola, Pard3, Pard6b, Pawr, Paxbp1, Pbx2, Pcbp1, Pcbp2, Pcif1, Pcnp, Pdap1, Pdcd4, Pdcl3, Pdia6, Pdlim7, Pds5b, Pdxdc1, Pdzd8, Pea15a, Peak1, Pelp1,
Pex14, Pex19, Pfas, Pfkfb3, Phactr4, Phax, Phc3, Phf14, Phldb1, Phldb2, Pick1, Pid1, Pigb, Pikfyve, Pip4p2, Pitpnb, Pja1, Pja2, Pkn2, Pkp4, Plcb3, Plcg1, Plch1, Plec, Plekha1,
Plekha5, Plekha6, Plekha7, Plekhg2, Plekhg3, Plekhm1, Plxnb3, Pml, Pnisr, Pnn, Pola1, Pola2, Polr1f, Polr2a, Ppfia1, Ppfibp1, Pphln1, Ppil4, Ppip5k2, Ppp1r10, Ppp1r12a, Ppp1r12c, Ppp1r13l, Ppp1r18, Ppp2r5d,
Ppp4r2, Ppp4r3a, Ppp6r3, Prid1, Prkaa1, Prkab1, Prkab2, Prkd2, Prkd3, Prkra, Prpf3, Prpf38a, Prpf40a, Prpf4b, Prr12, Prrc2a, Prrc2b, Prrc2c, Cap1, Prune2, Psd4, Psip1, Psmd11, Psrc1, Ptma,
Ptpn1, Ptpn12, Ptpn21, Ptprj, Pum1, Pum2, Purb, Pus10, Pxn, Tns1, Pym1, R3hdm2, Rab11fip1, Rab11fip5, Rab3gap1, Rab3ip, Rab7, Rab9, Rabep1, Rabepk, Racgap1, Rad18, Rad51ap1, Rai14, Ralgapa2,
Raly, Ranbp2, Ranbp3, Ranbp9, Rangap1, Raver1, Rb1cc1, Rbbp6, Rbl1, Rbm10, Rbm14, Rbm15, Rbm17, Rbm25, Rbm3, Rbm33, Rbm39, Rbm6, Rbm7, Rbm8a, Rbmxl1, Reep3, Relch, Reps1, Rfx1,
Rfx7, Rhbdf2, Rhox1, Rictor, Rin1, Rin2, Ripk1, Rnaseh2a, Rnf168, Rnf20, Rnf8, Rnmt, Rock2, Rpl13, Rpl24, Rpl30, Rpl37, Rpl6, Rpl7, Rplp2, Rprd1b, Rprd2, Rps10, Rps17, Rps2,
Rps20, Rps3, Rps6ka1, Rps6ka3, Rps6ka4, Rptor, Rrad, Rrp1, Rrp9, Rsf1, Rsl1d1, Rsrc2, Rtkn, Rtn4, Sack1h, Safb2, Sall1, Samd4b, Sap30bp, Sav1, Sbno1, Scaf4, Scrib, Sdc2, Sec22b,
Serbp1, Set, Setd2, Sf3a1, Sf3b1, Sf3b2, Sfr1, Sfswap, Sgsm3, Sgta, Sh2b1, Sh3bp4, Sh3gl1, Sh3kbp1, Sh3pxd2b, Shc1, Shroom3, Shtn1, Sik2, Sik3, Sin3a, Sipa1l1, Ska3, Slain2, Slc16a1,
Slc16a10, Rfc1, Slc1a5, Slc20a2, Slc26a2, Slc33a1, Slc35h1, Slc38a2, Slc4a1ap, Slc4a4, Slc4a7, Slc7a7, Slirp, Slk, Slmap, Sltm, Slx9, Smap2, Smarca4, Smarcad1, Smarcc1, Smarcc2, Smcr8, Smg6, Smg9,
Smn1, Smtn, Snap23, Snip1, Snrnp200, Sntb1, Sntb2, Snx16, Snx17, Snx2, Snx5, Snx7, Sorbs2, Sos1, Spag9, Spata13, Spats2, Specc1l, Spen, Spire2, Spred1, Spry4, Sptan1, Sptbn1, Sqstm1,
Sra1, Add1, Srgap2, Srm, Srpk2, Srrm1, Srrm2, Srrt, Srsf10, Srsf11, Srsf2, Ssb, Ssbp3, Ssh3, Stambpl1, Stim1, Stk11ip, Stk24, Stk3, Stk4, Stmn1, Ston1, Strip1, Strn, Strn3,
Strn4, Stxbp5, Sub1, Sugp1, Sun1, Supt5, Supt6, Svil, Syne2, Synpo, Synrg, Tab2, Tab3, Taf3, Taf7, Tagln2, Tamalin, Taok1, Tasor, Tbc1d1, Tbc1d25, Tbc1d4, Tbx3, Tceal5, Tcf20,
Tcf4, Tcirg1, Tcof1, Tdp1, Tfap4, Tfe3, Tfeb, Tfip11, Thrap3, Thumpd1, Thumpd3, Ticrr, Tjap1, Tjp1, Tjp2, Tle6, Tlk1, Tlk2, Tmcc2, Tmem106b, Tmem115, Tmem230, Tmem245, Tmem63b, Tmod3,
Tmpo, Tmsb10, Tns2, Tns3, Tom1, Top1, Top2a, Tor1aip1, Tox4, Tpd52l2, Tpr, Tpx2, Tra2a, Tra2b, Traf7, Tram1, Trappc8, Trim2, Trim24, Trim28, Trio, Triobp, Trip10, Trip11, Trip12,
Trip6, Trmt1, Trp53bp1, Trp53bp2, Trrap, Tsc2, Tsc22d2, Tsc22d4, Tsr3, Ttc7, Tti1, Ttll12, Tuba1b, Tut4, Tut7, Txlna, U2af2, Uaca, Uba2, Uba1, Ubap1, Ubap2, Ubap2l, Ube2j1, Ube2o, Uba52,
Ubr4, Ubr5, Ubxn7, Ufl1, Ugdh, Ulk1, Usp10, Usp15, Usp39, Usp48, Utp15, Utp18, Vamp8, Vapb, Vcf1, Vcl, Vim, Vps26b, Vti1b, Wasf2, Washc2, Wbp11, Wdhd1, Wdr20, Wdr43,
Wdr55, Wdr62, Wdr70, Wdr75, Wipf2, Wiz, Wnk1, Xpo4, Xrcc6, Yap1, Ybx1, Ybx3, Ythdc2, Ythdf1, Ywhae, Yy1, Zc3h11a, Zc3h13, Zc3h14, Zc3h8, Zc3hav1, Zc3hc1, Zcchc8, Zdhhc5, Zfc3h1,
Zfhx3, Zfp106, Pex1, Zfp36l1, Zfp462, Zfp503, Zfp598, Zfp687, Zfp7, Zfp74, Zfr, Zmym2, Zmym4, Zmynd8, Znrf2, Zranb2, Zup1, Zw10, Zwint, Zyx, Zzz3

Study: PMID:18846507
